# retinoic acid-responsive element binding

Organism: Danio rerio
Source: Gene Ontology annotations
Aspect: molecular function
Evidence codes: IBA biological aspect of ancestor

Binding to a retinoic acid-responsive element, a variable direct repeat of the sequence PuGGTCA spaced by five nucleotides (DR5) found in the promoters of retinoic acid-responsive genes, to which retinoic acid receptors bind.

Genes annotated directly: enables, IBA (6):
- rxrba (retinoid x receptor, beta a)
- rxrab (retinoid x receptor, alpha b)
- rxrgb (retinoid X receptor, gamma b)
- rxrga (retinoid x receptor, gamma a)
- rxraa (retinoid X receptor, alpha a)
- rxrbb (retinoid x receptor, beta b)

Identifier: GO:0044323
Synonyms: RARE binding
Parent terms: is a RNA polymerase II cis-regulatory region sequence-specific DNA binding
